Transcription factor: MED30 (mediator complex subunit 30)
Species: Homo sapiens
Database: TransmiR v3, ChIP-seq

Level 2: binding at a promoter supported by high-throughput data (1):
hsa-mir-4485
